Organism: Homo sapiens
Source: Enrichr library BioPlex 2017
Set type: proteins that physically interact with the named protein or belong to its complex
Resource: http://bioplex.hms.harvard.edu/

Genes (92):
SYNCRIP, MRPS26, CLK2, RBMX, SNRPD3, LARP7, GTPBP1, SNRPC, NCBP1, CLK3, RPP40, GEMIN5, UPF1, THRAP3, SRRM2, TRA2B, SNRPD1, SNRPA1, SRSF8, MRPS35, GEMIN7, RPL26, SCAF1, STRBP, GEMIN4,
KLHL8, RNPS1, SMN2, LARP1, SNRPE, CCDC59, SNRPA, NOP10, MKRN2, TRA2A, SNRPD2, MRPS14, FOXP1, MEPCE, MRPL15, GEMIN6, CDC5L, MRPS18C, SNRPB2, GAR1, POP1, TGS1, MRPS9, SCAF11, SRSF12,
HNRNPR, TOE1, H2AC11, MRPS31, DAP3, DKC1, DDX20, CCDC137, LARP1B, SMN1, SRPK2, PRRC2A, PABPC1, KNOP1, WDR33, ZC3H14, SPOUT1, MKRN1, GEMIN8, GEMIN2, RBMXL1, CMTR2, MRPL45, SRSF1, MRPS7,
PHAX, SNRPN, YTHDC1, ZCRB1, MRPS22, SRSF10, SLTM, PTCD3, RALY, SNRPG, SNRPB, PRRC2C, BCLAF1, PINX1, SNRPF, MRPS33, MRPS10

Set: SNRNP70
